Organism: Homo sapiens
Source: Enrichr
Each entry lists genes or proteins expressed in a tissue or cell type.

ASPN, TNN, CANT1, URI1, WHRN (i10)
ACOD1, TAX1BP3, INSM2, ZNF699, 5S, KCNH1 (igr1)
EFNB3, EPHB6, EFNB2, MYCN, INSRR, ZBTB17, DDX1, CHD5 (imr5)
SERPINB13, PRAF2, E7EVH7, CCDC22, XPC, RAD1 (jm2)
CSNK1A1, CSNK2A2, HTRA2, RHD, E2F7 (jr1)
MON2, CDCA7L, ZNF592, RPL37, RPL38 (l14)
MTTP, LRR1, RPL26, CRIM1, CYP7A1 (l35)
ARHGAP32, TNFRSF8, HABP4, GNL1, TNFSF8 (l540)
SENP8, RPL41, CPSF4, PLP2, HACD3, NTPCR (llcmk2)
HGS, LMAN1L, SFMBT1, CTSF, SLC39A4 (lm5)
NUDT10, RPS29, SERPIND1, FN1, EXOG (ls1)
SPECC1, LSM14A, SIGLEC1, STAT2, PCBP2, KPNA5 (marc145)
PLEKHF1, URI1, COP1, POP4, GNA13, BRK1, C19orf12 (mdamb157)
FGFBP1, ANXA8L1, TMCC1, ANXA8, TJAP1, TMEM98, HSA-MIR-15A-3P (me180)
CCT2, MX2, APCDD1, RAB6C, RAB6A (messa/dx5)
KDM4B, MAP4K3, KPNA1, KPNA2, MAP4K5 (mfe296)
ZNF277, PFKM, XRCC6, SSBP2, SSBP4, ENO4, MCOLN1, PFKP (ml3)
HSA-MIR-542-5P, DRAM1, GATD3, CAMK2N1, LRRC17, LIMA1, RGMB (mnng/hos)
LIM2, PDE10A, PRSS27, ZDHHC7, TBC1D24, CCNL2, NCMAP (mp10)
PDCL3, MOGAT2, PRSS27, DCAF8, PMP2 (mp4)
MT1B, SLC30A3, ANXA11, CYC1, TSPAN2, PADI1, COX6A1 (mt3)
PNCK, GMFB, URI1, ATP8A2, ATP8A1, CPSF4, RB1CC1, EXOSC1 (n18)
MAGED2, FAM120C, ADPRH, PNPLA6, CFAP410 (nb41a3)
HDAC6, RASGRP1, MIR548M, RASGRP3, RAD1 (non-Hodgkin_lymphoma_cell)
CBX2, FNDC3A, HOXB2, PKNOX1, RASIP1, AURKC, PBX1 (nt2d1)
ADRM1, BARX2, CHRDL2, MNAT1, PATZ1, UQCRH (oaw42)
P3H1, P3H4, CRTAP, STMN4, UBE3B, P3H3 (p3h3)
ZNF398, ZCCHC7, CAMKV, PIK3R5, PAPPA-AS2, RBM6, MIB2 (p3u1)
RALGAPB, CCNH, STRBP, SUB1, CYTIP, EXOSC1 (p93)
PLIN1, LGSN, SLC20A1, CD34, ABCG2 (pa317)
HDAC10, THUMPD1, RPL9, PAF1, TXNDC17 (pd5)
CDKN1A, HSA-MIR-504-5P, LNX1, DLK1, CD34, PTGDR, TP53 (pg13)
PPP1R14A, PPP1R14C, SPAG9, BOC, GPN1, CHURC1, BANP (phi1)
CRB1, HDAC11, SMOC1, GET4, MN1 (qt35)
GABARAP, TEX28P1, THRA, RAPSN, RTL5, FLI1, LCTL (qt6)
NR5A1, AMHR2, STAR, DLD, TSPO, GRIN1 (r2c)
HSA-MIR-16-2-3P, HSA-MIR-16-1-3P, HSA-MIR-497-5P, NLRP4, HSA-MIR-27A-5P (ri1)
CBR3, SORT1, LAMA2, CMBL, NGF, FGF4 (rn22)
PSMB4, IPO4, NOB1, IPO8, IPO5 (rpmi1788)
SLC4A9, SLC7A9, NYX, SLC19A1, SLC4A7 (sbc2)

Collection: Jensen TISSUES
